Transcription factor: HMX1 (H6 family homeobox 1)
Species: Homo sapiens
Database: ChEA3 tissue library, innate immunity
Content: genes co-expressed with the factor in samples of this tissue

Co-expressed genes (300):
MT3, SORCS3, WSCD1, HTR5A, SNCA, SYN2, CBLN1, SPARCL1, NEBL, ANO1, CACNA1C, RGS6, OLFM1, ATP1A2, PTPRD, PROM1, TUBB4A, NLGN4X, PHYHIPL, TCEAL2, SYT4, CEND1, FAM133A, GNAO1, GP1BB,
SLC6A17, SCG2, HTATSF1, CCDC184, LHFPL4, SLC8A3, PCP4L1, SCD5, GABRA2, KIAA0408, SNAP25, TMEM35A, NRCAM, MRFAP1, ADCY5, HSDL1, DAB1, RNF182, DIRAS1, NPAS3, MORN4, AGPAT4, MARK1, PURG, NSG2,
AGAP1, ZIC2, ATP1A3, REEP1, CDH20, CPE, RP11-434D2.9, LMTK3, CEBPG, SULT4A1, NALF1, GRIK5, IRX2, SST, BASP1, NAPB, SNAP91, NRXN2, PPP1CB, CHD5, RP11-382A20.3, CRMP1, GALNT8, FRMPD4, INA,
NDRG4, ECE1, DLG5, CADPS, STMN2, PRXL2A, PRR36, ETV1, RGS8, IRX1, SHISAL1, CHGB, CASKIN1, NDN, VEGFA, NAP1L2, SLITRK1, ELAVL4, MYCN, UNC13A, HMGCS1, DNER, KIF26B, NXPH4, TUSC1,
ST8SIA3, PLPPR5, CORO2B, ENO2, PODXL2, SV2A, ABCB6, MAGEE1, CERS1, ADAM23, PEG3, NUDT11, SCD, IGFBP2, CACNG7, SORBS1, KIAA1549, PARD3, POU4F1, PAFAH1B1, ARFGEF3, MAGEF1, LAMA2, NCAM2, FZD7,
BEX3, TRIB2, TMEM14A, GRIA1, KIFAP3, RALYL, MAP9, PTF1A, KLC1, DPYSL5, TAC1, CAMTA1, CD24, PPP1R3C, STK39, SEMA6A, STC2, DLG2, NTM, PGAP4, GTF2IP1, SMIM10L2A, POU3F3, CACNG4, TUSC3,
ADGRB3, CTNNA2, CASK, SHC3, SLC35F1, DAB2IP, TRIM9, LSM14A, SLC17A6, SLITRK2, CDK5R2, NOVA1, MAPT, ATAD1, MCHR1, CHGA, CACNG8, TUBB2B, IL17RD, FAM171A1, BEX5, PSD2, CLIP3, MRFAP1L1, GPM6A,
MAGED4B, ZNF853, CSPG5, ELAVL3, DENND2A, PJA1, KIF5C, SRCIN1, IL17D, B4GAT1, MLC1, TMEM132C, CDK5R1, SCG3, MARCHF4, SLC4A4, PEG10, NLGN3, SLC25A4, TUB, PNMA2, NAP1L3, APLP1, HS6ST3, PDZRN3,
GRIN2B, GPRC5B, EN2, ACSS3, NCAN, FAM171B, SDK1, TSPAN5, EPB41L4B, NRXN1, RGMB, SEZ6L, STK32B, GNG2, FRAS1, STX1B, MAPK10, ID4, GNAZ, STMN3, DPYSL4, ZIC1, JPH4, HABP4, NRG3,
GPM6B, PTN, CELF5, MAGED4, FYN, FABP7, DLG3, RUNDC3B, SCN3B, CDH2, LDOC1, FGF11, MLLT11, GRIA2, HMGN1, RCOR2, PCGF2, TRPC1, TCEAL4, CDC42BPA, PDZRN4, FEZ1, TCAF1, MCF2L, OLFM2,
VSTM2A, OBSL1, CPLX2, DYNLL2, YWHAE, SPRY1, NDFIP1, RTN1, ADGRB2, CBY1, SCOC, GPT2, LARP6, SEMA6D, MTURN, VPS37D, PDZD4, CALB2, PCDH7, CACNA1H, ATCAY, SOX12, USP22, KBTBD11, PTPN5,
ARHGEF25, SCN2A, SYT13, ARMCX3, TMEM263, PIP4K2B, B3GALNT1, DOK4, HNRNPDL, RBFOX2, LYPD1, DRAXIN, ST6GAL2, FRRS1L, MAST1, PLPPR1, ZCCHC12, GPR161, NEGR1, OGA, BRINP3, BEX2, ARHGAP29, VAT1L, EPHA7
